Organism: Rattus norvegicus
Source: Gene Ontology annotations
Aspect: biological process
Evidence codes: ISO sequence orthology

Genes annotated directly (1):
- Ppp2r1a (protein phosphatase 2 scaffold subunit A alpha): acts upstream of or within, ISO

GO term: meiotic spindle elongation
The lengthening of the distance between poles of the spindle during a meiotic cell cycle.
Identifier: GO:0051232
Synonyms: spindle elongation during meiosis
Parent terms: is a spindle elongation; is a meiotic cell cycle process; part of meiotic spindle organization; part of meiotic chromosome segregation
